HLF (HLF transcription factor, PAR bZIP family member)
Homo sapiens, ChEA3 tissue library, osteoblast

Content: genes co-expressed with the factor in samples of this tissue

Co-expressed genes (300):
KCNIP1, CPAMD8, IGFN1, CPA1, TGM5, RSPO2, TLL2, CAMK1D, DIRAS2, FGF9, PALMD, PDZD4, FGF7, ANO2, CYYR1, ALDH3A2, CDH1, ADCY2, MLXIPL, FXYD1, TNXB, COL14A1, ST6GALNAC2, IGFBP5, EYA4,
TNXA, ZNF664, SLC2A12, MEGF9, HDAC4, OLFML2A, THEM5, PVALB, PLCE1, NANOS1, PEBP4, RCAN2, ZNF704, ANKRD34C, GMNC, RCBTB2, SMOC2, JAKMIP3, RP11-404G16.2, GPR78, LGR5, GPR20, CDC50B, FRMD4B, DOK6,
SYBU, HMCN1, XAGE2, ACSBG2, RASSF2, SLC23A2, ECRG4, INSYN1, HS6ST2, JPH3, CCDC160, LYZL1, TFAMP1, CYP26B1, ZDHHC14, RAET1E, RP11-96C23.11, AHCYL2, HNRNPDLP2, TMEM50A, CBLN4, PER3, PDE8B, ZIC4, GALNT1,
CPO, OLFML1, MTNR1B, CYBRD1, USP25, CHRD, KLHDC7B, NPNT, WSCD2, MYRFL, SNX21, TTC9, VN1R38P, COL4A3, NEO1, CYP4X1, IGF1, ECM2, ABCF2P1, ZNF204P, ABCA3, PDCL3P4, SLC30A1, TMOD3, CPZ,
PCDHB13, OCLN, CCT7P1, KIF28P, CCPG1, ZNF317P1, ABCC2, SEC22C, LRP2, TIMP2, RP11-141C7.2, LDLRAD4, KRTAP13-4, LRRN4CL, DOCK3, C3orf22, CCNI, BMS1P3, KAZN, SLC35G1, PROSER2, GHR, TMEM170B, FAM90A24, MAN1C1,
ZC3H12B, CTXN2, ZMAT3, GUCY1B1, FOXC1, PSD2, FAM8A1, KRT87P, SLC1A7, MBP, MYLIP, AC125238.3, HMGN1P34, KRTAP5-6, RP11-290L1.7, RP11-322N21.2, RP11-420H19.2, FXYD4, SESN3, SERPINI1, SLC5A9, RP11-822E23.4, SESTD1, RP11-318G8.1, KCNA1,
TENM2, PRSS42P, RP11-50B3.1, LMBRD1, VDAC1P7, OMD, CHD5, CNTNAP2, COL8A2, TOB1, SIK2, ACOT12, MUC20, CHPT1, AUTS2, ANK2, ZIC1, CEP68, NMD3P1, RP11-90D4.4, MID1, LGI1, LATS2, PALM, RP11-212D19.5,
CROT, UBBP3, ENTPD8, MYCN, FHDC1, C11orf87, ALCAM, RGS7BP, TMEM74, CACNG4, RP11-244K5.6, AMD1P1, OSGIN2, STRCP1, ITGBL1, MDGA1, BHLHA9, ALDH3A1, RP11-45P22.2, TNS4, RALGPS1, SULF2, EIF4A2P5, ALG9, AF277315.19,
EMC2, DACT2, GUCA2A, RP11-73B2.6, NAB1, FAM90A2P, MYLK4, RFX2, FAM25G, ARHGAP21, IL18RAP, RP11-132A1.6, RIMS3, WDSUB1, ROCK2, COL21A1, LRRC56, CCDC166, ATP13A4, DAPK1, RBMS1, SGK2, AC007326.9, INSRR, PREPL,
KCND3, MROH8, TRAM1, C22orf23, EPHX1, CYP2U1, CPE, FAM13B, FUT7, RDH10, CTC-287O8.1, OVGP1, MR1, PRDM6, ITIH5, CFAP57, TSPAN3, ARL6IP5, GALNT17, PTGER4, RP11-46I8.4, FAT4, PLXDC2, ZNF503, NEK1,
EEF1B2P8, COQ8B, PGAP1, VWA5A, CTSD, KRT86, FOXP2, SSX7, ZNF10, SLC9A2, HIGD1AP11, RNF13, PAX1, PLEKHG4, RPL21P43, MYO5B, FLRT3, HNRNPH1P3, RSL24D1P5, ARL4AP2, INHCAP, THRB, ZNF302, RP4-687K1.2, SLC12A1,
FAM13C, GYPA, RPSAP44, PDCD4, RGS11, ATP1A2, SEMA5B, PPP2R1B, KLHDC9, TEAD1, PDIA2, PRSS51, GRAMD2B, NKAIN2, GLIS2, CNR1, PLEKHS1, SLC47A2, RAMP1, RP11-795F19.5, ARVCF, CRISPLD1, MYO6, MKX, NAT16
